Set: Distal arthrogryposis syndrome
Species: Homo sapiens
Database: Enrichr library DisGeNET
Set type: genes associated with a disease
Resource: https://www.disgenet.org

Genes (16):
- FIG4 (FIG4 phosphoinositide 5-phosphatase)
- NALCN (sodium leak channel, non-selective)
- MYH8 (myosin heavy chain 8)
- SLC3A2 (solute carrier family 3 member 2)
- LGI4 (leucine rich repeat LGI family member 4)
- PIEZO2 (piezo type mechanosensitive ion channel component 2)
- FBN2 (fibrillin 2)
- MYBPC1 (myosin binding protein C1)
- TNNI2 (troponin I2, fast skeletal type)
- CHST14 (carbohydrate sulfotransferase 14)
- MYH3 (myosin heavy chain 3)
- TPM2 (tropomyosin 2)
- PRH1 (proline rich protein HaeIII subfamily 1)
- ECEL1 (endothelin converting enzyme like 1)
- TNNT3 (troponin T3, fast skeletal type)
- PRH2 (proline rich protein HaeIII subfamily 2)
